Organism: Homo sapiens
Source: miEAA, NPInter precursor

microRNAs (1):
hsa-mir-107

microRNA set: NONHSAG023038
